endocardial cushion morphogenesis
Gallus gallus, Gene Ontology annotations

The process in which the anatomical structure of the endocardial cushion is generated and organized. The endocardial cushion is a specialized region of mesenchymal cells that will give rise to the heart septa and valves.

Identifier: GO:0003203
Parent terms: is a mesenchyme morphogenesis; part of heart morphogenesis; part of endocardial cushion development
Child terms with annotated genes: endocardial cushion formation (12); endocardial cushion fusion (3)
Aspect: biological process
Evidence codes: IEA electronic annotation

Genes annotated directly: involved in, IEA (9):
- ADAMTS5 (ADAM metallopeptidase with thrombospondin type 1 motif 5)
- BMPR1A (bone morphogenetic protein receptor type 1A)
- HEYL (hes related family bHLH transcription factor with YRPW motif like)
- ISL1 (ISL LIM homeobox 1)
- NOS3 (nitric oxide synthase 3)
- NOTCH1 (notch 1)
- TBX2 (T-box transcription factor 2)
- TBX20 (T-box 20)
- TGFB2 (transforming growth factor beta 2)

Further genes annotated to more specific terms (9):
GATA5 NOG TBX3 ATVR1 BMP2 TGFB3 BMP7 RBPJ BMP5
